# BIOCARTA_IL4_PATHWAY

Organism: Homo sapiens
Source: MSigDB 2026.2.Hs, BioCarta pathways

IL 4 signaling pathway. Interleukin 4 (IL-4) is a cytokine that can lead to development of Th2 cells. The 140 kD IL-4 Receptor (CD124) is found on many cell types, even those of non-hematopoietic origen. The receptor is formed from two chains: IL-4R(alpha) and the IL-2R gamma chain (CD132). Primary signaling is through the JAK/Stat6 pathway and MAPKs.

Members (11):
IL2RG, JAK1, IL4R, STAT6, IRS1, IL4, JAK3, RPS6KB1, AKT1, GRB2, SHC1
